Organism: Caenorhabditis elegans
Source: WormEnrichr library GO Biological Process AutoRIF Predicted zscore
Set type: genes predicted for the term from their co-expression with genes already linked to it

Genes (200):
adm-2, aex-3, afd-1, ama-1, atf-7, atg-2, atg-9, attf-3, B0511.12, baz-2, bet-1, bltp-2, bris-1, bug-1, C06B8.7, C52B9.8, cam-1, cbp-1, cdh-1, cdh-4, ced-1, chd-3, chd-7, che-3, cls-3,
cnk-1, cnt-2, coh-1, crb-1, csk-1, cyk-1, daf-1, daf-19, daf-2, daf-3, ddr-1, ddr-2, din-1, dip-2, dlg-1, dpy-21, dpy-22, dsh-1, dys-1, ebax-1, efn-4, egl-10, egl-27, ehs-1, F07C6.4,
F26F12.3, F28C1.3, F39C12.1, F41H10.3, F46H5.4, F52G3.1, F53A2.9, F54B3.1, fln-2, fmil-1, fnip-2, frl-1, frm-7, fzr-1, gck-4, gei-8, gpb-1, grdn-1, grk-1, hda-4, hecd-1, hmp-1, hmr-1, hrpu-1, jac-1,
K09F5.6, K10C3.4, kin-4, lat-1, ldb-1, let-526, let-711, let-765, lgl-1, lin-13, lin-17, lin-36, lin-59, lrk-1, lrp-2, lst-6, M01B12.4, M02E1.1, M03C11.3, madd-2, magi-1, mask-1, mbk-2, mel-11, mig-38,
miz-1, mrck-1, mtm-3, mtm-5, myrf-2, nhl-2, nhl-3, nlr-1, nosr-1, nsy-1, olrn-1, pac-1, pdzd-8, phkb-1, piki-1, pis-1, pkn-1, plx-1, plx-2, pqn-15, pqn-20, pqn-41, pqn-80, pqn-87, ptp-3,
R04E5.8, rbc-1, rbc-2, rhgf-3, rho-1, rig-1, rig-4, rin-1, rpi-2, rpm-1, sam-10, sax-3, sax-7, scd-1, scpr-1, sdc-3, sea-2, sel-8, set-16, set-26, sma-1, sma-9, smp-1, snrp-200, snx-27,
sor-1, spat-3, spc-1, spk-1, src-1, ssl-1, sup-37, sur-2, syd-2, T04C9.1, T24B8.7, T28B11.1, ten-1, tftc-1, toca-1, toe-4, tol-1, tres-1, trpp-9, trr-1, tsct-2, tub-2, unc-16, unc-2, unc-26,
unc-33, unc-34, unc-40, unc-44, unc-51, unc-70, unc-71, unc-73, unc-84, vab-1, vps-50, W03G11.4, W06H8.6, wdfy-3, wnk-1, Y32H12A.8, Y39G10AR.11, Y43F8C.3, Y50D7A.8, Y54G2A.26, Y79H2A.3, zag-1, zfh-2, zfp-1, zoo-1

Set: negative regulation of hydrolase activity (GO:0051346)
